microRNA set: regulation of cardiac muscle tissue development (GO:0055024)
Species: Rattus norvegicus
Database: miEAA, GO Annotations indirect mature

microRNAs (1):
- rno-miR-24-3p
